# methysergide TTD 00009274

Organism: Homo sapiens
Source: Enrichr library DSigDB
Set type: genes related to a drug: targets, kinase assay hits, perturbation signatures and literature links
Resource: http://tanlab.ucdenver.edu/DSigDB/DSigDBv1.0/

Genes (18):
AHR ALDH1A1 DRD1 EHMT2 HTR1B HTR1D HTR1E HTR1F HTR2A HTR2B HTR2C HTR5A HTR6 HTR7 MYC RECQL RGS4 VDR
